# PLXNA2

Organism: Homo sapiens
Source: Enrichr library Enrichr Submissions TF-Gene Coocurrence
Set type: genes that most often occur with a transcription factor in gene lists submitted by users
Resource: http://amp.pharm.mssm.edu/Enrichr

Genes (299):
TPM1, FN1, PRNP, CELF2, CDK6, ANK2, HECW2, GDF15, F3, HEG1, PODXL, IGFBP5, PLXNC1, ELMO1, CAMK2N1, NRP2, ATF3, TENM2, ZMIZ1, VCAN, DST, FBN1, FAT4, DUSP1, KLF4,
ATXN1, FRY, CDKN1A, NEDD4L, ROBO1, TRIO, DHRS3, CCN2, FOS, SH3PXD2A, DDR2, APP, LAMC2, CITED2, BHLHE40, NUAK1, MYO10, SEMA6A, PDE4B, CAV1, VIM, SYNE1, PTPRM, SLIT3, RGS2,
ARHGAP29, ADGRL2, NDRG1, HIVEP2, PRG2, THBD, PBX1, PREX1, S1PR1, IGFBP4, PXDN, FLRT2, SERPINB8, CHD6, MAP2, PTP4A3, HOOK1, ABLIM1, SLC22A23, GRB10, ZBTB16, PLK2, IRS1, ATP1B1, TNS3,
TRAF3, KIT, IGF1R, CTDSP2, ETS1, IRS2, RUNX1, PTGS2, HOOK2, ID3, MICAL2, AKAP12, EFNA5, PLCB1, GADD45A, PCDHB16, EPAS1, GADD45B, BTG2, PTPRG, AUTS2, TNS1, ZBTB20, SLC40A1, FST,
FHL2, ARL4C, TCF4, TGFBI, MN1, EPHA2, GLUL, EGFR, RAI14, TNC, DLC1, CDC42EP3, TGFBR3, SETBP1, SORBS1, CELSR1, PMEPA1, LRIG1, ERRFI1, PRSS23, ANK1, ABCA1, PTPRD, DUSP4, NFIA,
BACH2, NRG1, VEGFA, CCND1, DOCK4, PMP22, NRCAM, SORL1, FGFR2, NCAM1, PIK3R1, SULF2, SERPINE2, SYNPO, CXCR4, NRP1, DPYSL2, PTPRJ, MAP1B, MAFB, TRIB2, SIPA1L2, SMAD3, COL5A1, NT5E,
CXCL10, NR2F2, RHOB, TIMP3, PRKCA, ID2, CACNA1C, SOX9, SVIL, FAT1, PDPK1, SEMA5A, LOXL2, CACNA1A, MYO1B, CDH11, CADPS2, CACNA2D1, PCDH7, ST3GAL1, CYP1B1, TANC2, ZFP36L1, FGFR1, ADAMTS1,
TEAD1, KCNMA1, NAV1, SGK1, ENC1, ATP2B4, ANXA1, HMCN1, PDE4D, PLXND1, PLPP3, COL4A1, HHAT, ID1, PDZD2, ANK3, KLF6, KLF7, TINAGL1, ITPR1, AURKB, DUSP5, COL4A2, PLXNA4, CD44,
FLRT3, PHLDA1, SEMA3C, GJA1, LMO7, DCLK1, SLC8A1, EMP1, TENM4, JAG1, EFNB2, FZD9, ALCAM, FOXP1, LPAR1, MAF, SORBS2, LAMC1, SLC4A4, CXCL12, MRTFA, BMP2, EGR1, FRMD4A, FOSL2,
ZEB2, NAV2, COL1A1, DDIT4, ENPP2, PDE2A, KLF9, SPP1, MGLL, LIMCH1, LRP1, NCOA3, SEMA6D, PLXNA1, SMIM29, MEF2C, ARID5B, SERPINE1, MEIS2, COBL, CDH13, IGFBP3, TXNIP, ZFHX3, SORT1,
MLF2, CDH2, LTBP1, NFASC, KALRN, NEDD9, PLEKHA6, PDE4DIP, ACTN1, GAS7, NBEA, FLNB, CADM1, TNIK, EPHA4, NTRK2, SLC6A6, UNC5B, NFIB, CRIM1, TSC22D1, AHNAK, SLIT2, DUSP6, JUN,
DPYSL3, XYLT1, THBS1, KIF26B, TGFB2, RORA, ITGA6, LIFR, HSPG2, KITLG, ITM2C, PHLDB2, PTPRK, PRKCSH, KIAA1217, CCN1, MTSS1, NR4A2, FAT3, VLDLR, TGM2, CCND2, PTPRF, RND3
